# regulation of superoxide anion generation

Organism: Arabidopsis thaliana
Source: Gene Ontology annotations
Aspect: biological process
Evidence codes: IMP mutant phenotype

Any process that modulates the frequency, rate or extent of enzymatic generation of superoxide by a cell.

Genes annotated directly (1):
- ABA4 (abscisic acid (aba)-deficient 4): acts upstream of or within, IMP PMID:17351115

Identifier: GO:0032928
Synonyms: regulation of superoxide release
Parent terms: is a regulation of superoxide metabolic process
Regulates: regulates superoxide anion generation
